autosomal recessive limb-girdle muscular dystrophy type 27
Xenopus laevis, Alliance of Genome Resources disease annotations

An autosomal recessive limb-girdle muscular dystrophy characterized by progressive muscle weakness primarily affecting the lower limbs and resulting in walking difficulty or loss of ambulation that has material basis in homozygous or compound heterozygous mutation in the JAG2 gene on chromosome 14q32.

Identifier: DOID:0061133
Synonyms: LGMDR27; MUSCULAR DYSTROPHY, LIMB-GIRDLE, AUTOSOMAL RECESSIVE 27
Parent terms: is a autosomal recessive limb-girdle muscular dystrophy
Evidence codes: IEA electronic annotation

Associated genes (2):
- jag2.L (jagged 2 L homeolog): implicated via orthology, IEA based on JAG2 (Hsa)
- jag2.S (jagged 2 S homeolog): implicated via orthology, IEA based on JAG2 (Hsa)
